Transcription factor: CDC5L (cell division cycle 5 like)
Species: Homo sapiens
Database: ChEA3 tissue library, adipose
Content: genes co-expressed with the factor in samples of this tissue

Co-expressed genes (300):
NOP58, H4C16, TMC5, NOP56, NFATC2IP, PLAG1, CTC1, EIF4A2, C12orf57, H2BC8, COX7C, RPL13, TRMT44, MYO10, HES7, CYTH2, AC004386.4, WBP1, RPL23A, TAF1D, GNL3, BLTP3A, RBMX, COG8, H4C14,
HS3ST1, PAQR5, SPPL2B, TXNDC16, UBAP2, RP11-154D6.2, RP11-111M22.2, SIAE, H2BC21, DPP9, HINT3, SCAND3, TMEM107, ADCY9, CCNL1, CPEB2, RACK1, HEMGN, FCGR2A, SLC10A5, MAPK9, SLC31A2, H4C9, ZNF75A, RPL21,
H2BC18, RPS23P8, ST8SIA1, CCAR1, DDX39B, RP11-701H24.9, ING1, RPS8, RPL17, RPL4, H3C15, H3C14, PLA2G4E, H3C10, IHO1, SLC4A1, CTC-461H2.3, RP11-643A5.1, RP13-359K18.1, CTD-2526L21.2, RP11-24P24.1, FAM197Y1P, OR1M4P, RP11-82O2.2, CTD-2579N5.4,
PYY3, RP11-1396O13.15, SNX3P1Y, AC053503.2, RP11-161P17.2, RP4-608O15.4, RP11-183E24.1, AARS1P1, ABC8-43014700C16.1, AC005042.1, AC006335.10, AC006499.9, AC007322.3, AC007322.5, AC007742.3, AC008622.1, AC009121.1, LINC03052, AC010086.5, AC010141.8, AC010154.2, AC010518.3, AC011380.1, AC012363.1, AC016734.1,
AC017019.1, AC018902.1, AC022210.1, AC026449.1, AC055866.1, AC063956.1, AC063956.2, AC069157.1, AC069499.1, AC073130.2, AC087651.1, AC091304.1, AC097463.2, AC098784.1, AC104581.1, AC105009.1, AC126407.1, AC127391.3, AF196972.10, AL049872.1, AL133475.1, AL135842.1, AL138751.1, AL158839.1, AL162426.1,
AL356135.1, AP000350.7, AP001506.1, AP001888.1, BTG4P1, CDY12P, CDY13P, CDY15P, CDY19P, CDY8P, CH17-184J24.2, CH17-184J24.3, CH17-184J24.4, CH17-184J24.5, CH17-220P3.1, CH17-220P3.2, CH17-220P3.3, CH17-223I5.1, CH17-223I5.7, CLUHP2, COX6CP8, CR759815.1, CR847794.1, CT476828.1, CT476828.10,
CT476828.12, CT476828.13, CT476828.14, CT476828.15, CT476828.16, CT476828.17, CT476828.18, CT476828.19, CT476828.2, CT476828.23, CT476828.24, CT476828.25, CT476828.3, CT476828.4, CT476828.6, CT476828.7, CT476828.8, CT476828.9, CT47A10, CT47A2, CT47A3, CT47A4, CT47A5, CT47A6, CT47A8,
CT47A9, CTA-125H2.3, CTD-2031P19.4, CTD-2057D4.2, CTD-2194M22.1, CTD-2230M5.1, CTD-2526A2.6, CTD-3216D2.4, CU104787.1, DASS-23B5.2, DAZ3, DEFB105B, DEFB106B, DEFB113, DEFB117, DNAJC19P3, DNM1P30, DUX4L10, DUX4L11, DUX4L12, DUX4L14, DUX4L15, DUX4L21, DBET, FABP5P13,
FCF1P9, GNG5P1, GS1-309P15.3, GU182338.2, GU182343.7, GU182353.5, GU182354.3, GU182354.5, GU182355.5, GU182358.3, GU182360.3, HLA-N, HSFY6P, HSFY7P, HSFY8P, IGHD1-1, IGHD1-14, IGHD1-20, IGHD1-26, IGHD1-7, IGHD1OR15-1A, IGHD1OR15-1B, IGHD2-21, IGHD2OR15-2A, IGHD2OR15-2B,
IGHD3-16, IGHD3-22, IGHD4-11, IGHD4-17, IGHD4-23, IGHD4-4, IGHD4OR15-4A, IGHD4OR15-4B, IGHD5-12, IGHD5-18, IGHD5-24, IGHD5-5, IGHD5OR15-5A, IGHD5OR15-5B, IGHD6-13, IGHD6-19, IGHD6-25, IGHD6-6, IGHD7-27, IGHV1OR16-2, IGHVII-1-1, IGHVII-15-1, IGHVII-26-2, IGHVII-46-1, IGHVII-49-1,
IGHVII-53-1, IGHVII-62-1, IGHVII-65-1, IGHVII-67-1, IGHVIII-22-2, IGHVIII-25-1, IGHVIII-26-1, IGHVIII-47-1, IGHVIII-5-1, IGHVIII-5-2, IGHVIII-67-2, IGHVIII-82, IGHVIV-44-1, IGKV1-22, IGKV1-35, IGKV2-19, IGKV2-38, IGKV2D-19, IGKV2D-36, IGKV3-34, IGLV3-30, IGLV3-31, IGLVI-42, IGLVIV-66-1, IGLVVI-22-1,
KB-1582A10.2, KRT18P53, KRTAP19-10P, KRTAP19-11P, KRTAP19-9P, KRTAP20-4, KRTAP9-10P, KRTAP9-11P, KSR1P1, LL22NC03-23C6.15, LL22NC03-84E4.8, MED13P1, MICG, MOB1AP2, MRPS18BP1, MTCO1P56, MTCO2P32, MTCO3P46, MTND1P1, MTND2P3, MTND3P3, MTND6P1, NMTRS-TGA3-1, NUP210P2, OFD1P13Y
